Organism: Rattus norvegicus
Source: miEAA, GO Annotations indirect mature

microRNAs (1):
rno-miR-181a-5p

microRNA set: positive regulation of cardiac muscle tissue development (GO:0055025)
